# Immature osteoblast, Molar

Organism: Homo sapiens
Source: CellMarker 2.0
Tissue: Molar
Condition: normal

Marker genes (1):
- SCUBE3 (signal peptide, CUB domain and EGF like domain containing 3): experiment (PMID 34600587)

Papers: A single-cell interactome of human tooth germ from growing third molar elucidates signaling networks regulating dental development. Cell & bioscience 2021 (PMID 34600587)
